Organism: Mus musculus
Source: TFLink, small- and large-scale evidence

Targets (1):
- Fgf10 (fibroblast growth factor 10)

Transcription factor: Alx4 (aristaless-like homeobox 4)
